Gtr1-Gtr2 GTPase complex
Dictyostelium discoideum, Gene Ontology annotations

A heterodimer GTPase complex. In S. cerevisiae, this complex contains Gtr1p and Gtr2p proteins.

Identifier: GO:1990131
Parent terms: is a GTPase complex
Aspect: cellular component
Evidence codes: IBA biological aspect of ancestor

Genes annotated directly (2):
- ragA (Ras-related GTP-binding protein): part of, IBA
- ragC (Ras-related GTP-binding protein): part of, IBA
